Curated Gene Ontology annotations of one organism
Evidence codes: EXP inferred from experiment; ISS sequence or structural similarity

extracellular region (cellular component, GO:0005576)
- E5L0E5 (Venom plasminogen activator): located in, ISS
- E5L0E6 (Protein C activator): located in, ISS
- A0A411EZW9 (Acidic phospholipase A2 AplTX-I): located in, EXP PMID:28063838
- C0HKC2 (Basic phospholipase A2 homolog APL-K49): located in, EXP PMID:28633930
- C0HKC3 (Basic phospholipase A2 APL-D49): located in, EXP PMID:28633930

A2-type glycerophospholipase activity (molecular function, GO:0004623)
- A0A411EZW9: enables, EXP PMID:28063838
- C0HKC3: enables, EXP PMID:28633930

Organism: Agkistrodon piscivorus leucostoma
